Gene set: PMC3143653__F6
Species: Homo sapiens
Database: Harmonizome dataset PFOCR Pathway Figure Associations 2023
Description: Ingenuity pathway analysis of PKCAlpha-CT regulated, MEF2-targetted cardiac mRNAs (Pathway Figure Optical Character Recognition, )
Study: PMC3143653
Link: https://pfocr.wikipathways.org/figures/PMC3143653__F6.html
Set type: pathway

Genes (13):
ATF3, CEBPB, ENO2, IL13, IL4, KIF6, LAT2, PPARG, SYK, TGFB2, TNF, TNS1, TP53
